Set: NEK1
Species: Homo sapiens
Database: Harmonizome dataset PhosphoSitePlus Substrates of Kinases
Description: NIMA-related kinase 1. The protein encoded by this gene is a serine/threonine kinase involved in cell cycle regulation. The encoded protein is found in a centrosomal complex with FEZ1, a neuronal protein that plays a role in axonal development. Defects in this gene are a cause of polycystic kidney disease (PKD). Several transcript variants encoding different isoforms have been found for this gene. [provided by RefSeq, Dec 2010] (NCBI Entrez Gene Database, 4750)
Link: http://www.ncbi.nlm.nih.gov/gene/4750
Set type: kinase
Association: substrate-kinase associations from low-throughput or high-throughput phosphoproteomics data
Measurement: association by data aggregation

Genes (3):
- VDAC1 (voltage dependent anion channel 1)
- WWTR1 (WW domain containing transcription regulator 1)
- NDC80 (NDC80 kinetochore complex component)
